Organism: Mus musculus
Source: MSigDB 2026.2.Mm, GO biological process

Members (23):
- Tapbpl (TAP binding protein-like)
- Slc11a1 (solute carrier family 11 (proton-coupled divalent metal ion transporters), member 1)
- Nod1 (nucleotide-binding oligomerization domain containing 1)
- Cd68 (CD68 antigen)
- Ctss (cathepsin S)
- Ythdf1 (YTH N6-methyladenosine RNA binding protein 1)
- Hfe (homeostatic iron regulator)
- Clec4b2 (C-type lectin domain family 4, member b2)
- Fam3d (FAM3 metabolism regulating signaling molecule D)
- Fgl2 (fibrinogen-like protein 2)
- Ccr7 (C-C motif chemokine receptor 7)
- Nod2 (nucleotide-binding oligomerization domain containing 2)
- Ccl21a (C-C motif chemokine ligand 21 (serine))
- Thbs1 (thrombospondin 1)
- Ccl19 (C-C motif chemokine ligand 19)
- Pycard (PYD and CARD domain containing)
- Trem2 (triggering receptor expressed on myeloid cells 2)
- Tap2 (transporter 2, ATP-binding cassette, sub-family B (MDR/TAP))
- H2-Oa (histocompatibility 2, O region alpha locus)
- Was (Wiskott-Aldrich syndrome)
- Cst7 (cystatin F (leukocystatin))
- H2-Ob (histocompatibility 2, O region beta locus)
- Cd74 (CD74 antigen (invariant polypeptide of major histocompatibility complex, class II antigen-associated))

Set: GOBP_REGULATION_OF_ANTIGEN_PROCESSING_AND_PRESENTATION
regulation of antigen processing and presentation
Exact source: GO:0002577
